GO term: AP-4 adaptor complex
Species: Sus scrofa
Database: Gene Ontology annotations
Description: An AP-type membrane coat adaptor complex that consists of beta4, epsilon, mu4 and sigma4 subunits and is found associated with membranes in the trans-Golgi network; it is not clear whether AP-4 forms clathrin coats in vivo.
Identifier: GO:0030124
Parent terms: is a AP-type membrane coat adaptor complex
Aspect: cellular component
Evidence codes: IBA biological aspect of ancestor; IEA electronic annotation

Genes annotated directly (4):
- AP4E1 (adaptor related protein complex 4 subunit epsilon 1): part of, IEA
- AP4M1 (adaptor related protein complex 4 subunit mu 1): part of, IBA; IEA
- AP4S1 (adaptor related protein complex 4 subunit sigma 1): part of, IEA
- AP4B1 (adaptor related protein complex 4 subunit beta 1): part of, IEA
